Organism: Drosophila melanogaster
Source: Gene Ontology annotations
Aspect: biological process
Evidence codes: IBA biological aspect of ancestor; IDA direct assay

Genes annotated directly (3):
- Dic1 (Dicarboxylate carrier 1): involved in, IDA PMID:21130726; IBA
- Dic3 (Dicarboxylate carrier 3): involved in, IDA PMID:21130726; IBA
- Prestin (prestin): involved in, IDA PMID:22321763; IBA

Genes annotated directly: involved in, IBA (12):
CG16736 CG6928 CG7912 Esp Dic4 CG9717 CG5404 CG6893 Dic2 CG9702 CG6125 CG5002

GO term: sulfate transmembrane transport
The directed movement of sulfate across a membrane.
Identifier: GO:1902358
Synonyms: sulphate transport
Parent terms: is a inorganic anion transport; is a transmembrane transport; is a sulfur compound transport
